GO term: negative regulation of mRNA metabolic process
Species: Gallus gallus
Database: Gene Ontology annotations
Description: Any process that stops, prevents or reduces the frequency, rate or extent of mRNA metabolic process.
Identifier: GO:1903312
Synonyms: down regulation of mRNA metabolic process; down regulation of mRNA metabolism; down-regulation of mRNA metabolic process; down-regulation of mRNA metabolism; downregulation of mRNA metabolic process; downregulation of mRNA metabolism
Parent terms: is a negative regulation of RNA metabolic process; is a regulation of mRNA metabolic process
Regulates: negatively regulates mRNA metabolic process
Child terms with annotated genes: negative regulation of mRNA processing (8); negative regulation of mRNA modification (1); negative regulation of mRNA catabolic process (55)
Aspect: biological process
Evidence codes: IEA electronic annotation

Genes annotated directly (1):
- PTBP1 (polypyrimidine tract binding protein 1): involved in, IEA

Further genes annotated to more specific terms (62):
- FAM76B (family with sequence similarity 76 member B)
- SRSF1 (serine and arginine rich splicing factor 1)
- FAM46B (family with sequence similarity 46 member B)
- IKBKE (inhibitor of nuclear factor kappa B kinase subunit epsilon)
- FAM46D (family with sequence similarity 46 member D)
- IGF2BP1 (insulin like growth factor 2 mRNA binding protein 1)
- TENT5A (terminal nucleotidyltransferase 5A)
- TARDBP (TAR DNA binding protein)
- MEIOC (meiosis specific with coiled-coil domain)
- LARP1 (La ribonucleoprotein domain family member 1)
- TRAF5 (TNF receptor associated factor 5)
- LARP1B (La ribonucleoprotein domain family member 1B)
- PCBP4 (poly(rC) binding protein 4)
- ZC3H14 (zinc finger CCCH-type containing 14)
- PKP1 (plakophilin 1)
- SRSF10 (serine/arginine-rich splicing factor 10)
- DAZL (deleted in azoospermia like)
- IGF2BP3 (insulin like growth factor 2 mRNA binding protein 3)
- TRAF2 (TNF receptor associated factor 2)
- DND1 (DND microRNA-mediated repression inhibitor 1)
- AXIN2 (axin 2)
- THRAP3 (thyroid hormone receptor associated protein 3)
- E2F1 (E2F transcription factor 1)
- RBM47 (RNA binding motif protein 47)
- HNRNPAB (heterogeneous nuclear ribonucleoprotein A/B)
- HNRNPU (heterogeneous nuclear ribonucleoprotein U)
- NOCT (nocturnin)
- ADARB2 (adenosine deaminase, RNA specific B2 (inactive))
- NRDE2 (NRDE-2, necessary for RNA interference, domain containing)
- ANGEL2 (angel homolog 2)
- LRPPRC (leucine rich pentatricopeptide repeat containing)
- IGF2BP2 (insulin like growth factor 2 mRNA binding protein 2)
- NBAS (neuroblastoma amplified sequence)
- RBM24 (RNA binding motif protein 24)
- YBX1 (Y-box binding protein 1)
- HNRNPA0 (heterogeneous nuclear ribonucleoprotein A0)
- FXR1 (FMR1 autosomal homolog 1)
- CSDE1 (cold shock domain containing E1)
- C1QBP (complement C1q binding protein)
- MYD88 (MYD88 innate immune signal transduction adaptor)
- A1CF (APOBEC1 complementation factor)
- ELAVL4 (ELAV like RNA binding protein 4)
- TIRAP (TIR domain containing adaptor protein)
- UPF3A (UPF3A regulator of nonsense mediated mRNA decay)
- GDNF (glial cell derived neurotrophic factor)
- PAIP1 (poly(A) binding protein interacting protein 1)
- RBM20 (RNA binding motif protein 20)
- RNPS1 (RNA binding protein with serine rich domain 1)
- PKP3 (plakophilin 3)
- PAPD7 (poly(A) RNA polymerase D7, non-canonical)
- SLIRP (SRA stem-loop interacting RNA binding protein)
- LOC769510 (uncharacterized LOC769510)
- FAM46C (family with sequence similarity 46 member C)
- HNRNPD (heterogeneous nuclear ribonucleoprotein D)
- PAPD5 (poly(A) RNA polymerase D5, non-canonical)
- SRSF6 (serine and arginine rich splicing factor 6)
- MAPKAPK2 (MAPK activated protein kinase 2)
- DHX34 (DExH-box helicase 34)
- EIF4ENIF1 (eukaryotic translation initiation factor 4E nuclear import factor 1)
- VIP (vasoactive intestinal peptide)
- LOC420965 (poly(rC) binding protein 2)
- BOLL (boule homolog, RNA binding protein)
